Organism: Gallus gallus
Source: Gene Ontology annotations
Aspect: biological process
Evidence codes: IBA biological aspect of ancestor; IEA electronic annotation; ISS sequence or structural similarity

Genes annotated directly (5):
- MAZ (MYC associated zinc finger protein): involved in, IEA
- PCF11 (PCF11 cleavage and polyadenylation factor subunit): involved in, IEA
- SETX (senataxin): involved in, IBA
- SSU72 (SSU72 homolog, RNA polymerase II CTD phosphatase): involved in, IBA
- XRN2 (5'-3' exoribonuclease 2): involved in, ISS; IEA

GO term: termination of RNA polymerase II transcription
A transcription termination process that completes the production of a primary RNA polymerase II transcript.
Identifier: GO:0006369
Synonyms: RNA 3'-end formation by RNA polymerase II; RNA polymerase II transcription termination; transcription termination from Pol II promoter; transcription termination from RNA polymerase II promoter
Parent terms: is a DNA-templated transcription termination; part of transcription by RNA polymerase II
Child terms with annotated genes: termination of RNA polymerase II transcription, poly(A)-coupled (1)
